Organism: Homo sapiens
Source: miEAA, NPInter mature

microRNAs (7):
- hsa-miR-1251-5p
- hsa-miR-146a-3p
- hsa-miR-146b-5p
- hsa-miR-147b-3p
- hsa-miR-494-3p
- hsa-miR-665
- hsa-miR-7153-5p

microRNA set: NONHSAG041054
